# SAFB (scaffold attachment factor B)

Organism: Homo sapiens
Source: ChEA3, GTEx co-expression library
Content: the 300 genes whose expression follows the factor's most closely across GTEx samples

Co-expressed genes (300):
XAB2 MAP2K7 GTF3C5 KRI1 WDR33 CLASRP PHRF1 NELFA SRRM1 BRD4 SCAF4 HINFP CNOT3 MMS19 SART1 DDX27 EDC4 E4F1 USP21 SART3 MAU2 ZC3H18 ZCCHC8 BICRA EIF2B5
KANSL1 TOP3B ILKAP SF3A2 ANKZF1 BRD1 AKAP8L HAUS5 SF1 DDX23 C1orf35 KDM2A SAFB2 UPF1 CRTC2 AXIN1 CHERP HNRNPM DCAF15 TFAP4 LEMD2 TUT4 GATAD2B PIDD1 CXXC1
TAF4 CREBBP PRPF6 GGA3 KMT5C NFRKB CENPT MBTD1 RBM33 HSD17B12 CCAR2 CDK11A CLK3 KDM5C PTPN23 INTS11 FAM193A UNK SETD1A ZNF335 YTHDC1 CACTIN BRPF1 FNBP4 ACIN1
NUP85 PRKRIP1 GIGYF1 ACTR5 TCOF1 TEX10 ANAPC2 DVL2 CNOT2 TMEM167A ILF3 EP400 NGDN KDM2B PRDM15 SRSF4 PPP4R3A BAZ2A PAXBP1 GPATCH1 TMED7 LIG1 TMEM230 EHMT1 HNRNPL
HPS4 FAM193B SETD2 CEP131 CEP250 SMG1 ATG16L1 ARL6IP5 DIDO1 NUMA1 TRAM2-AS1 PCF11 ATAD2B ATP13A1 SFSWAP U2AF2 CHD8 RBM5 RSRC2 GOLIM4 ZNF202 SETDB1 SRCAP DTD2 DHPS
UBN2 SETD5 ZNF783 TPRA1 MDM4 CDK11B CHTF18 XRCC3 P2RY11 PDZD11 MGST3 TIAL1 DDX51 POLRMT ARID1B CAPZA2 MAP3K4 PLA2G4B DHX38 TARDBP PIGK MUTYH ATG4B BUD13 AFG3L1P
DDX31 DYNLT3 LRIG2 CELF1 NVL ZNF7 RAB2A TSEN54 HIGD1A USP7 SNRNP200 ZC3H11A IMPACT PRPF39 TCHP ARL2BP DCTN6 ZNF250 PRPF8 RCE1 MED28 MOCS2 ERCC3 ZNF282 RPS15
TESK2 UNKL EID1 NCOA5 ZNF767P DAXX YY1AP1 UTP18 IST1 TSNARE1 QRICH1 TRRAP CRAMP1 ACTR10 LDB1 EIF2B4 ZNF598 XRCC1 SNRNP70 CIZ1 HEATR5A RNF44 UBXN1 NIPBL CDK5RAP1
SFI1 ZNF692 IP6K2 ITFG1 CNIH1 PCYOX1 BRAT1 NOC2L IKBKB DDX39B PEX19 HNRNPD POLG2 DHX16 NIPSNAP3A AIG1 KAT6A RBM14 FBL SLTM ZMPSTE24 TUBGCP2 CDAN1 DPH7 RAB1A
ZNF276 TAF5 ZNF133 EXOSC10 DDX56 TNRC6B RAD9A SNHG1 ZNF384 IQCB1 LIG3 PCIF1 METTL25B LTO1 KAT8 ATAD3B CCDC9 WASH2P ZNF263 RBM10 AKAP8 TRMT44 WDR24 COQ10B POLD1
NPIPB5 MCM7 WHAMM GCN1 CROCC FANCG UHRF2 PI4KB PROSER1 TRAF2 SDHAP1 RNF31 METTL3 TBC1D17 MAX ELL3 TELO2 SPOUT1 CEP95 LPP-AS2 SRRM2 PIP4P1 RPLP1 SF3A1 RPL13
MAML1 PRCC CAPN15 FANCE GUCA1B NRF1 ZBTB17 RNF126 EXOC3 BRD2 ZNF316 AMBRA1 FCSK GOLM2 CHTOP LRRC37B DDX11 DIS3L2 PAN3 KHSRP RNF11 JARID2 PRKD2 MIB2 SUPT6H
